Gene list: GOBP_REGULATION_OF_CARDIOLIPIN_METABOLIC_PROCESS
Species: Homo sapiens
Database: MSigDB 2026.2.Hs, GO biological process
Description: regulation of cardiolipin metabolic process
Exact source: GO:1900208

Members (5):
- GRPEL2 (GrpE like 2, mitochondrial)
- TAFAZZIN (tafazzin, phospholipid-lysophospholipid transacylase)
- SPATA18 (spermatogenesis associated 18)
- DNAJC19 (DnaJ heat shock protein family (Hsp40) member C19)
- PHB2 (prohibitin 2)
